# auditory behavior

Organism: Danio rerio
Source: ZFIN single-gene phenotypes, by affected structure or process
Aspect: biological process

The behavior of an organism in response to a sound.

Genes whose perturbation gives this phenotype (16):
- ap2s1 (adaptor related protein complex 2 subunit sigma 1): (process quality) ap2s1<p172/p172> ZDB-PUB-180424-2
- casr (calcium sensing receptor): (process quality) casr<p190/p190> ZDB-PUB-180424-2
- ush2a (Usher syndrome 2A (autosomal recessive, mild)): (decreased occurrence) ush2a<hzu6/hzu6> ZDB-PUB-180923-3; (decreased process quality) ush2a<hzu6/hzu6> ZDB-PUB-180923-3
- ildr1b (immunoglobulin like domain containing receptor 1b): (decreased process quality) AB + MO1-ildr1b ZDB-PUB-140706-15
- indc: (process quality) indc<p195/p195> ZDB-PUB-180424-2
- pks1 (polyketide synthase 1): (decreased occurrence) pks1<mss101/mss101> (AB) ZDB-PUB-190613-8
- bltn: (process quality) bltn<p193/p193> ZDB-PUB-180424-2
- lrsp: (process quality) lrsp<p196/p196> ZDB-PUB-180424-2
- fash: (process quality) fash<p191/p191> ZDB-PUB-180424-2
- dcc (DCC netrin 1 receptor): (process quality) dcc<tm272b/tm272b>; j1229aGt (TL) ZDB-PUB-190620-11; (process quality) dcc<tm272b/tm272b> (TL) ZDB-PUB-190620-11; (process quality) dcc<ts239/ts239> (TL) ZDB-PUB-190620-11
- celsr1a (cadherin EGF LAG seven-pass G-type receptor 1a): (process quality) celsr1a<t31786/t31786> (TU) ZDB-PUB-200128-13
- cog4 (component of oligomeric golgi complex 4): (decreased occurrence) cog4<b1311/b1311> ZDB-PUB-190515-5; (decreased occurrence) cog4<b1312/b1312> ZDB-PUB-190515-5
- prca: (process quality) prca<p192/p192> ZDB-PUB-180424-2
- myrf (myelin regulatory factor): (decreased process quality) myrf<ue70/ue70> (TL) ZDB-PUB-210922-24
- bias: (process quality) bias<dp197/dp197> ZDB-PUB-180424-2
- snoo: (process quality) snoo<p194/p194> ZDB-PUB-180424-2

Identifier: GO:0031223
Synonyms: auditory behaviour; behavioral response to sound; behavioural response to sound
Parent terms: is a mechanosensory behavior; part of response to auditory stimulus
